Organism: Homo sapiens
Source: GenCC gene-disease validity submissions

Genes (1):
- IFNAR2 (interferon alpha and beta receptor subunit 2): limited (autosomal recessive, Ambry Genetics); strong (autosomal recessive, Labcorp Genetics (formerly Invitae)) PMID:26424569 PMID:30473701; strong (autosomal recessive, PanelApp Australia) PMID:26424569 PMID:35442417; definitive (autosomal recessive, ClinGen) PMID:26424569 PMID:30473701

Disease: immunodeficiency 45
Identifier: MONDO:0014727
